GO term: negative regulation of toll-like receptor signaling pathway
Species: Sus scrofa
Database: Gene Ontology annotations
Description: Any process that stops, prevents, or reduces the frequency, rate, or extent of toll-like receptor signaling pathway.
Identifier: GO:0034122
Synonyms: negative regulation of TLR signaling pathway; negative regulation of toll-like receptor signalling pathway
Parent terms: is a negative regulation of immune system process; is a negative regulation of signal transduction; is a regulation of toll-like receptor signaling pathway
Regulates: negatively regulates toll-like receptor signaling pathway
Child terms with annotated genes: negative regulation of MyD88-dependent toll-like receptor signaling pathway (3); negative regulation of MyD88-independent toll-like receptor signaling pathway (1)
Aspect: biological process
Evidence codes: IBA biological aspect of ancestor; IEA electronic annotation; ISS sequence or structural similarity

Genes annotated directly (5):
- GPR108 (G protein-coupled receptor 108): involved in, IBA
- NFKBIL1 (NFKB inhibitor like 1): involved in, IBA; IEA; ISS
- RNF115 (ring finger protein 115): involved in, IBA; IEA
- OTUD4 (OTU deubiquitinase 4): involved in, IBA; IEA
- TYRO3 (TYRO3 protein tyrosine kinase): involved in, ISS; IEA

Genes annotated directly: involved in, IEA (6):
- CACTIN (cactin, spliceosome C complex subunit)
- GPS2 (G protein pathway suppressor 2)
- LGR4 (leucine rich repeat containing G protein-coupled receptor 4)
- NLRP2B (NLR family pyrin domain containing 2B)
- ARRB2 (arrestin beta 2)
- SMPDL3B (sphingomyelin phosphodiesterase acid like 3B)

Further genes annotated to more specific terms (4):
SARM1, SMURF2, SMAD6, TGFB1
